Organism: Schizosaccharomyces pombe
Source: PomBase single-locus phenotype annotations

Genes whose perturbation gives this phenotype (16):
- gms1 (Golgi UDP-galactose transmembrane transporter Gms1): gms1delta (deletion, gel electrophoresis) PMID:11447596
- mga2 (IPT/TIG ankyrin repeat-containing transcription regulator): mga2delta (deletion, Western blot assay) PMID:28202541
- omh1 (Golgi alpha-1,2-mannosyltransferase Omh1): omh1delta (deletion, gel electrophoresis) PMID:19054127
- ogm4 (ER membrane O-mannosyltransferase Ogm4): ogm4delta (deletion, gel electrophoresis) PMID:15809069
- mpg1 (mannose-1-phosphate guanyltransferase Mpg1): mpg1+ (wild_type, Knockdown, gel electrophoresis) PMID:16049679; mpg1+ (wild_type, Knockdown, gel electrophoresis) PMID:22416758
- ogm1 (ER membrane protein O-mannosyltransferase Ogm1): ogm1delta (deletion, gel electrophoresis) PMID:15809069
- cdc48 (AAA family ATPase CDC48): cdc48-E319K (amino_acid_mutation, Not assayed or wild type, Western blot assay) PMID:28821619; cdc48-N552I (amino_acid_mutation, Not assayed or wild type, Western blot assay) PMID:28821619; cdc48-A580V (amino_acid_mutation, Not assayed or wild type, Western blot assay) PMID:28821619; 2 more
- pmr1 (P-type calcium transport ATPase Pmr1): pmr1delta (deletion, gel electrophoresis) PMID:15470240; cps5-138 (partial_amino_acid_deletion, Not assayed or wild type, gel electrophoresis) PMID:15470240
- pho1 (extracellular acid phosphatase Pho1): pho1-240 (amino_acid_mutation, Not assayed or wild type, gel electrophoresis) PMID:2381421; pho1-304 (amino_acid_mutation, Not assayed or wild type, gel electrophoresis) PMID:2381421; pho1-283 (amino_acid_mutation, Not assayed or wild type, gel electrophoresis) PMID:2381421; 1 more
- alg6 (glucosyltransferase Alg6): alg6delta (deletion, Other) PMID:34851357
- meu17 (glucan-alpha-1,4-glucosidase): meu17-N409A (amino_acid_mutation, Overexpression, Electrophoretic mobility shift assay data) PMID:41203586
- dsc2 (Dsc E3 ligase complex subunit Dsc2): dsc2delta (deletion, Western blot assay) PMID:28821619; dsc2delta (deletion, Western blot assay) PMID:28202541
- tht1 (nuclear membrane protein Tht1): tht1-N129D (amino_acid_mutation, Not assayed or wild type, Western blot assay) PMID:9442101
- alg10 (dolichyl-phosphate-glucose--glycolipid alpha-glucosyltransferase Alg10): alg10delta (deletion, cell growth assay) PMID:30389790
- ufd1 (Hrd1 ubiquitin ligase complex subunit Ufd1): ufd1-5 (amino_acid_mutation, Knockdown, Western blot assay) PMID:28821619; ufd1-7 (amino_acid_mutation, Knockdown, Western blot assay) PMID:28821619; ufd1-8 (amino_acid_mutation, Knockdown, Western blot assay) PMID:28821619
- erd1 (EXS domain-containing protein): erd1delta (deletion, gel electrophoresis) PMID:33536395; gmn2-1 (unknown, Not assayed or wild type, cell growth assay) PMID:33536395

Phenotype: decreased protein glycosylation during vegetative growth
A cellular process phenotype observed in the vegetative growth phase of the life cycle in which the glycosylation of one or more specific proteins, or of specific protein sites, occurs to a lower extent than normal. Protein glycosylation is the addition of a carbohydrate or carbohydrate derivative unit to a protein amino acid.
Identifier: FYPO:0001911
Synonyms: protein hypoglycosylation during vegetative growth; reduced protein glycosylation during vegetative growth
Parent terms: is a abnormal protein glycosylation during vegetative growth
